Indian childhood cirrhosis
Homo sapiens, Enrichr library DisGeNET

Set type: genes associated with a disease
Resource: https://www.disgenet.org

Genes (25):
ATP7B, CAT, CCR2, CISH, CKAP4, COMMD1, COXFA4L3, CYBA, ERBB2, HLA-B, HLA-DRB1, IDH1, IL10, KCTD1, KRT18, KRT8, MTHFR, NES, NRAS, PDXP, PTPN3, RBM45, SPARC, TFAP2A, TFPI2
